endocardial cushion cell development
Canis lupus familiaris, Gene Ontology annotations

The process whose specific outcome is the progression of an endocardial cushion cell over time, from its formation to the mature state.

Identifier: GO:0061444
Parent terms: is a cardiac cell development; part of endocardial cushion cell differentiation
Aspect: biological process
Evidence codes: IEA electronic annotation

Genes annotated directly (1):
- JAG1 (jagged canonical Notch ligand 1): involved in, IEA
